Organism: Sus scrofa
Source: miEAA, miRBase Seed family mature

microRNAs (1):
ssc-miR-885-5p

microRNA set: CCAUUAC
